Organism: Mus musculus
Source: MSigDB 2026.2.Mm, GO molecular function

Members (18):
- Pcbp2 (poly(rC) binding protein 2)
- Nubpl (nucleotide binding protein-like)
- Trf (transferrin)
- Atox1 (antioxidant 1 copper chaperone)
- Iscu (iron-sulfur cluster assembly enzyme)
- Fxn (frataxin)
- Glrx5 (glutaredoxin 5)
- Zng1 (Zn regulated GTPase metalloprotein activator 1)
- Cox17 (cytochrome c oxidase assembly protein 17, copper chaperone)
- Nubp1 (nucleotide binding protein 1)
- Ccs (copper chaperone for superoxide dismutase)
- Pcbp1 (poly(rC) binding protein 1)
- Dph3 (diphthamine biosynthesis 3)
- Cox11 (cytochrome c oxidase assembly protein 11, copper chaperone)
- Park7 (Parkinson disease (autosomal recessive, early onset) 7)
- Sco2 (SCO2 cytochrome c oxidase assembly protein)
- Atp7a (ATPase, copper transporting, alpha polypeptide)
- Nubp2 (nucleotide binding protein 2)

Gene list: GOMF_METALLOCHAPERONE_ACTIVITY
metallochaperone activity
Exact source: GO:0016530
